GO term: microfibril
Species: Danio rerio
Database: Gene Ontology annotations
Description: Extracellular matrix components occurring independently or along with elastin. Thought to have force-bearing functions in tendon. In addition to fibrillins, microfibrils may contain microfibrillar-Associated Proteins (MFAPs): MFAP1, MFAP2 (also known as MAGP-1), MFAP3, MFAP4, and MFAP5 (also known as MAGP-2).
Identifier: GO:0001527
Synonyms: extended fibrils
Parent terms: is a supramolecular fiber; part of elastic fiber
Aspect: cellular component
Evidence codes: IEA electronic annotation

Genes annotated directly: located in, IEA (5):
- fbn1 (fibrillin 1)
- fbn2 (fibrillin 2)
- fbn3 (fibrillin 3)
- ltbp3 (latent transforming growth factor beta binding protein 3)
- nid1a (nidogen 1a)
